microRNA set: CAGAAUG
Species: Gallus gallus
Database: miEAA, miRBase Seed family mature

microRNAs (1):
gga-miR-1807
